autosomal dominant Robinow syndrome 3
Rattus norvegicus, Alliance of Genome Resources disease annotations

A Robinow syndrome characterized by autosomal dominant inheritance of mesomelia, genital hypoplasia, and distinctive facial features comprising frontal bossing, prominent eyes, and a depressed nasal bridge that has material basis in heterozygous mutation in the DVL3 gene on chromosome 3q27.

Identifier: DOID:0060767
Synonyms: DRS3; DVL3-RELATED CONDITION
Parent terms: is a autosomal dominant disease; is a Robinow syndrome
Evidence codes: IEA electronic annotation

Associated genes (1):
- Dvl3 (dishevelled segment polarity protein 3): implicated via orthology, IEA based on DVL3 (Hsa)
